maleylacetoacetate isomerase activity
Dictyostelium discoideum, Gene Ontology annotations

Catalysis of the reaction: 4-maleylacetoacetate = 4-fumarylacetoacetate.

Identifier: GO:0016034
Parent terms: is a cis-trans isomerase activity
Aspect: molecular function
Evidence codes: IBA biological aspect of ancestor; IEA electronic annotation; ISS sequence or structural similarity

Genes annotated directly (1):
- mai (maleylacetoacetate isomerase): enables, IEA; ISS; IBA
